STK38L (serine/threonine kinase 38 like)
Homo sapiens, KEA3, PIPs library

Content: binding partners predicted by PIPs

Interacting proteins (16):
ACTG1, CDC23, CDC25A, CNOT3, FGR, INSR, PRKCG, PSMA4, PSMA6, PSMA7, RAF1, SGTA, STK24, STK38, USP7, WAS
